# DDX27

Organism: Homo sapiens
Source: Enrichr library huMAP
Set type: proteins that physically interact with the named protein or belong to its complex
Resource: http://proteincomplexes.org/

Genes (21):
DDX21, DHX30, DKC1, EBNA1BP2, FYTTD1, GZF1, IMP3, IMP4, LYAR, MPHOSPH10, MYBBP1A, NOP56, PES1, RBM28, RIOX2, RPF2, RPS17, RPS5, STAU2, TENT4B, ZNF771
